microRNA set: chromosome (GO:0005694)
Species: Rattus norvegicus
Database: miEAA, GO Annotations indirect mature

microRNAs (1):
- rno-miR-9a-5p
